# metamizole

Organism: Homo sapiens
Source: Probes & Drugs

Targets (5):
- PTGS2 (prostaglandin-endoperoxide synthase 2): inhibitor; drug target
- PTGS1 (prostaglandin-endoperoxide synthase 1): inhibitor; biochemical pActivity 5.44
- MAPT (microtubule associated protein tau): biochemical pActivity 4.53
- ALOX12 (arachidonate 12-lipoxygenase, 12S type): biochemical pActivity 4.9
- ALOX15 (arachidonate 15-lipoxygenase): biochemical pActivity 4.75
